Organism: Mus musculus
Source: miEAA, GO Annotations indirect mature

microRNAs (10):
- mmu-miR-1969
- mmu-miR-743a-3p
- mmu-miR-3967
- mmu-miR-5121
- mmu-miR-329-3p
- mmu-miR-466i-3p
- mmu-miR-139-3p
- mmu-miR-743b-3p
- mmu-miR-362-3p
- mmu-miR-194-5p

microRNA set: regulation of negative chemotaxis (GO:0050923)
